adherens junction maintenance
Canis lupus familiaris, Gene Ontology annotations

The maintenance of an adherens junction. An adherens junction is a cell-cell junction composed of the epithelial cadherin-catenin complex at which the cytoplasmic face of the plasma membrane is attached to actin filaments.

Identifier: GO:0034334
Parent terms: is a adherens junction organization; is a cell-cell junction maintenance
Child terms with annotated genes: zonula adherens maintenance (2)
Aspect: biological process
Evidence codes: IBA biological aspect of ancestor; IEA electronic annotation

Genes annotated directly (4):
- INAVA (innate immunity activator): involved in, IBA; IEA
- MTSS1 (MTSS I-BAR domain containing 1): involved in, IEA
- AFDN (afadin, adherens junction formation factor): involved in, IBA
- FERMT2 (FERM domain containing kindlin 2): involved in, IEA

Further genes annotated to more specific terms (2):
CAMSAP3, PLEKHA7
